Organism: Homo sapiens
Source: Probes & Drugs

Targets (6):
- GRIA1 (glutamate ionotropic receptor AMPA type subunit 1): antagonist; biochemical pActivity 7.21; drug target
- GRIA2 (glutamate ionotropic receptor AMPA type subunit 2): antagonist; biochemical pActivity 7.21; drug target
- GRIA3 (glutamate ionotropic receptor AMPA type subunit 3): antagonist; biochemical pActivity 7.21; drug target
- GRIA4 (glutamate ionotropic receptor AMPA type subunit 4): antagonist; biochemical pActivity 7.21; drug target
- SLC22A6 (solute carrier family 22 member 6): biochemical pActivity 5.52
- SLC22A8 (solute carrier family 22 member 8): biochemical pActivity 5.18

Compound: Zonampanel anhydrous
